microRNA set: CAGGGUU
Species: Homo sapiens
Database: miEAA, miRBase Seed family mature

microRNAs (1):
hsa-miR-6823-5p
